Structure: ABplpppaapa
Species: Caenorhabditis elegans
Database: WormBase anatomy annotations
Description: embryonic cell
Identifier: WBbt:0006503
Parent terms: is a embryonic cell

Genes expressed here (4):
- egl-18 (Putative transcription factor egl-18): WBPaper00004833
- elt-6 (Transcription factor elt-6): WBPaper00004833
- hcp-3 (Histone H3-like centromeric protein hcp-3): uncertain, WBPaper00005281
- ten-1 (EGF-like domain-containing protein;Teneurin-1;Tox-GHH domain-containing protein): WBPaper00025239

Genes expressed here: enriched, WBPaper00061340 (300):
aak-1 AH9.3 algn-10 anoh-2 ari-1.4 asp-4 ate-1 atf-2 B0205.12 B0285.3 bath-38 baz-2 ben-1 bmk-1 C01A2.1 C03C11.1 C08F1.10 C09D4.2 C09G4.4 C15F1.8 C16A3.2 C16D9.5 C23F12.4 C24H12.1 C24H12.2
C27A2.8 C34F6.5 C40A11.2 C40A11.3 C40A11.4 C40A11.6 C42D4.18 C45B11.8 C45B11.9 C50F4.4 C50H11.13 C53D6.6 cank-26 cbs-1 ccb-2 ccep-135 cdk-1 cec-5 ceh-20 ceh-30 ceh-48 cfi-1 cku-70 cnd-1 cpf-1
cpg-4 cpt-3 ctsa-1.1 cutl-9 cya-1 cyk-4 cyn-13 D1046.18 dgn-1 div-1 dot-1.4 dpt-1 dyf-2 dyf-7 E01A2.8 E01G4.5 efl-3 egl-46 egl-5 enee-1 eor-1 epc-1 erh-2 F01D4.5 F08C6.5
F09G2.8 F10C1.9 F10E7.1 F11A10.5 F23F1.10 F26F4.8 F29G9.1 F32E10.5 F35B3.7 F35D2.2 F35D2.3 F36A2.3 F39B2.3 F40G9.15 F40G9.17 F40G9.6 F40H3.6 F41C3.7 F42G2.5 F45E4.6 F48E3.6 F48E3.9 F52B10.3 F52B5.7 F53B1.8
F53C3.11 F53C3.4 F54E7.9 F55B12.2 F56A8.4 F56B3.6 F58D2.3 F58H1.5 fbxb-100 fbxb-103 fbxb-11 fbxb-37 fbxb-42 fbxb-43 fbxb-44 fbxb-77 fbxb-81 fbxb-85 fbxb-88 fbxc-19 fbxc-20 fbxc-29 fbxc-51 fkh-10 fkh-8
fmi-1 fsn-1 gtap-1 gtf-2H5 hcp-1 helq-1 hil-2 hil-3 hil-7 him-1 hinf-1 his-24 his-6 his-60 hlh-14 hmg-1.1 hmg-1.2 hmg-11 homt-1 hyls-1 ify-1 inpp-5K K01A2.4 K02E7.10 kbp-2
klp-19 knl-2 kola-3 lbp-1 lbp-3 lem-3 lido-9 lin-17 lin-31 lin-5 lip-1 lmbr-1 lron-11 mab-20 maco-1 mau-8 meic-1 met-1 mis-12 mix-1 mnk-1 mob-3 mps-2 mzt-1 ndc-80
nhr-171 nhr-91 nmtn-1 nop-1 npp-26 orc-1 osm-6 pal-1 pgp-10 pif-1 plk-1 pmp-3 pole-4 polg-1 pop-1 ppm-1.D pqn-65 pxd-1 pygo-1 R02D5.1 R04A9.7 R04B3.2 R05D3.8 R05G9.3 R09F10.3
R11G1.2 R12H7.4 R13A5.11 rfc-3 rgs-1 ric-19 rmh-2 rsa-1 rsa-2 sap-49 scl-27 sea-1 sel-10 set-3 sgo-1 shc-2 skr-19 skr-20 skr-21 sld-5 smc-3 smu-1 smu-2 snr-3 snrp-40.1
soem-1 spd-1 spo-11 sra-13 sre-27 sto-1 str-249 strl-1 swsn-2.2 swsn-9 syd-9 sys-1 T01B10.5 T05A7.3 T05B11.7 T05F1.4 T09B4.5 T16A1.10 T19C4.24 T24B8.3 T25E4.2 T27A1.2 T28B8.1 T28D6.4 T28D9.1
taf-5 tag-342 tlp-1 tmed-13 top-2 tost-1 ttc-5 uev-1 ugt-50 ulp-2 unc-116 ung-1 usp-5 vab-1 W04A4.2 W04A8.1 W04A8.3 W04A8.4 W04B5.5 W08A12.3 W10D9.1 wdr-37 Y105C5A.1268 Y105E8B.6 Y17G9B.11
Y17G9B.2 Y17G9B.8 Y38H6C.15 Y39A3A.3 Y39E4B.6 Y40A1A.3 Y43B11AL.1 Y45G5AM.7 Y47G6A.31 Y48G1C.12 Y53F4B.62 Y54E5A.5 Y54F10BM.9 Y54G2A.36 Y55B1AR.2 Y57G11C.36 Y57G11C.51 Y67H2A.10 Y69A2AR.32 Y71G10AR.4 Y73F8A.13 Y75B8A.18 zag-1 ZK1098.6 ZK930.6
